Organism: Rattus norvegicus
Source: Alliance of Genome Resources disease annotations
Evidence codes: IEA electronic annotation

Associated genes (3):
- Mtm1 (myotubularin 1): implicated via orthology, IEA based on mtm (Dme)
- Mtmr1 (myotubularin related protein 1): implicated via orthology, IEA based on mtm (Dme)
- Mtmr2 (myotubularin related protein 2): implicated via orthology, IEA based on MTMR2 (Hsa), Mtmr2 (Mmu), mtm (Dme)

Disease: Charcot-Marie-Tooth disease type 4B1
A Charcot-Marie-Tooth disease type 4 that has material basis in mutation in the gene encoding the myotubularin-related protein-2 (MTMR2).
Identifier: DOID:0110191
Synonyms: autosomal recessive Charcot-Marie-Tooth disease with focally folded myelin sheaths type 4B1; Charcot-Marie-Tooth disease, demyelinating, type 4B1; Charcot-Marie-Tooth disease, type 4B; Charcot-Marie-Tooth neuropathy, type 4B1; CMT4B; CMT4B1
Parent terms: is a Charcot-Marie-Tooth disease type 4; is a autosomal recessive disease
